Organism: Danio rerio
Source: TFLink, small- and large-scale evidence

Targets (75):
-, aqp8b, atg10, atg2a, atp5mc3a, barhl2, barx1, bmi1a, btf3, cbx8a, commd3, crk, dlx6a, elovl6, en2b, epc1b, evx1, fgf19, fli1rs, foxa1, gadd45ab, gfi1ab, gsc, hoxa11b, hoxa3a,
hoxa4a, hoxa9a, hoxb3a, hoxb4a, hoxb7a, hoxb9a, hoxc4a, hoxc8a, hoxc9a, hoxd12a, irx2a, irx3a, irx5a, meis2a, mkxa, nkx3.3, nr1d1, nr2f2, nr5a1a, nr5a2, osr1, otpb, otx2b, pax6b, pax7b,
pcdh7b, pitpnbl, pitx2, pitx3, pou3f2b, ptmaa, rpl10a, sdhc, shox, si:ch211-140m22.7, tal1, taok2a, tbx1, tbx5b, tfap2d, tfap2e, tle3b, tlx2, urb2, vps45, vsx2, wdr4, zfhx4, zic3, zic4

Transcription factor: rnf2 (ring finger protein 2)
